Heimler syndrome 1
Xenopus tropicalis, Alliance of Genome Resources disease annotations

A peroxisomal biogenesis disorder that is characterized by sensorineural hearing loss, generalised enamel hypoplasia of the permanent dentition with normal primary dentition, and nail defects and has material basis in homozygous or compound heterozygous mutations in the PEX1 gene on chromosome 7q21.

Identifier: DOID:0080623
Synonyms: bilateral sensorineural hearing loss, enamel hypoplasia and nail defects; Deafness Enamel Hypoplasia Nail Defects; Hearing Loss, Sensorineural, With Enamel Hypoplasia And Nail Defects; Heimler syndrome; HMLR1; PBD1C
Parent terms: is a autosomal recessive disease; is a peroxisomal biogenesis disorder; is a sensorineural hearing loss; is a amelogenesis imperfecta; is a Malformed Nails
Evidence codes: IEA electronic annotation

Associated genes (1):
- pex1 (peroxisomal biogenesis factor 1): implicated via orthology, IEA based on PEX1 (Hsa)
